RGS20
Homo sapiens, Enrichr library BioPlex 2017

Set type: proteins that physically interact with the named protein or belong to its complex
Resource: http://bioplex.hms.harvard.edu/

Genes (41):
TYW1 ZNF444 MRE11 CTU2 EFR3B RGS19 DCAF10 TRMT1L PGP AARSD1 CUL2 KIF3B ATP6V0A1 PLK1 CIAO3 HYCC1 CIAPIN1 SELENOO NLN ZNF696 GLRX3 BOLA1 MOCOS ZNF664 DPH1
TXLNG TXLNA MIOS GFER ZYG11B NBN PRIM2 RAD50 CRY1 PI4KA DPH2 EFR3A KIF3A TARBP1 NARF TTC7B
